Organism: Canis lupus familiaris
Source: Gene Ontology annotations
Aspect: biological process
Evidence codes: IEA electronic annotation

Genes annotated directly (1):
- RFK (riboflavin kinase): involved in, IEA

GO term: FMN biosynthetic process
The chemical reactions and pathways resulting in the formation of FMN, the oxidized form of flavin mononucleotide (riboflavin 5'-(dihydrogen phosphate)), which acts as a coenzyme for a number of oxidative enzymes including NADH dehydrogenase.
Identifier: GO:0009398
Synonyms: FMN anabolism; FMN biosynthesis; FMN formation; FMN synthesis
Parent terms: is a ribonucleoside monophosphate biosynthetic process; is a ribonucleotide biosynthetic process; is a flavin-containing compound biosynthetic process; is a FMN metabolic process
